Organism: Homo sapiens
Source: SynGO

Annotated genes (1):
- GRIPAP1 (GRIP1 associated protein 1): PMID 20098723 (cultneuron, confocal, rnai)

Synaptic term: regulation of recycling endosome localization within postsynapse
GO term: GO:0099158
